HBP1 (HMG-box transcription factor 1)
Homo sapiens, ChEA3 tissue library, urinary

Content: genes co-expressed with the factor in samples of this tissue

Co-expressed genes (300):
ARRDC3, ELF1, CBLB, PNPLA8, FHIP2A, IRF2, RNF111, LRCH1, RAB8B, RNF38, KMT2E, ZMYND11, BNIP3L, MBNL2, WBP1L, YPEL2, SHROOM4, ARID5B, GALC, FNDC3A, PNRC1, SECISBP2L, FEM1C, SOS2, JMJD1C,
FCHSD2, PIK3R1, PDE3A, DDX3Y, PIK3CA, TCP11L2, GPCPD1, PDE4B, ZEB2, CCSER2, SNX1, VEZF1, SEC31A, MARF1, PIK3CG, CYLD, CALCRL, PJA2, TJP1, TCF12, MAML2, EDNRB, IL1R1, GAB2, SLC12A6,
KDM7A, LHFPL2, GNAQ, BICRAL, RORA, MMP2, FMNL3, ABI1, WASL, MEF2A, SGMS1, SIK3, STAT5A, ZC3H12C, SERINC1, PMP22, SIPA1L1, ABCA1, SH3BGRL, FZD4, CHD2, UBE2H, CREBRF, RAPGEF5, TCF4,
GLIS3, RFX3, DOCK9, FLI1, RGL1, CSGALNACT2, PICALM, SEL1L, PSEN1, ETS1, SPRED1, ARMCX1, RASSF2, BMPR2, PCMTD1, ABLIM1, FLRT2, GEM, PELI1, CDC42SE2, CDH11, ZBTB1, KBTBD2, HIVEP2, PARVA,
AMPD3, YPEL5, ERN1, CNOT6L, CDK17, NBR1, TGFBR2, MTSS1, TUT7, SWAP70, TNFAIP3, JAK1, POLR2M, HIVEP1, BRD10, SUSD6, KIAA1217, JAK2, EBF1, ELK3, PTPRE, PRDM1, FOXO1, NFATC2, SMARCA2,
KLHL24, NFKB1, CNST, FNIP1, RAB6A, GIMAP2, SMAD4, PRKAR1A, ERBIN, ZSWIM6, VPS41, KLF7, ANGPT1, AKAP13, PRKCH, SPTLC2, RNF146, HGSNAT, MTRNR2L6, SNX9, HERC1, ZNF25, ADD3, BTG1, CERT1,
MAP3K8, TRIM5, PDGFRA, USP12, THAP2, FRMD4B, CALCOCO1, DOCK10, MEDAG, BTK, CCNY, P2RY10, TPT1, PCDHGA2, ANKIB1, KDM3A, PTPN12, SERPINB9, UTRN, GAS7, KLF3, ZNF627, INHBA, LPAR6, PID1,
AFF4, MTRNR2L11, ZNF366, TNFSF8, NCOA2, AOAH, TEK, COL15A1, SEC24B, TAB2, FGR, DDR2, PTPRC, TNFRSF1B, DPYSL2, RNF141, MAP3K1, TREM1, ARHGAP31, CSGALNACT1, CTDSP2, SNX13, MBNL1, ZFYVE1, IKZF1,
ARHGAP5, CUX1, RABGAP1, PHLDB2, CST7, CHMP1B, VPS39, GIMAP6, PDE7B, CDC37L1, ITPRID2, KIDINS220, TSC22D1, JAML, CYTIP, ARHGEF3, PIK3R5, HDC, CYCSP38, ADAMTS9, CTNNA1, FKBP9, APBB2, ATL3, RIN2,
N4BP1, SASH1, RASSF8, NFE2L2, RBL2, RAB22A, ZBTB14, TM6SF1, TP53INP1, LCP2, DOCK4, TGFB3, CPEB4, STC1, NFIL3, CASD1, CD93, DSEL, ZFP3, PDGFD, ARHGAP18, CMA1, COG3, GASK1B, RPS6KA3,
USP9Y, LAPTM5, KIAA0232, SP3, SOCS6, TMED10, PLXDC2, GIMAP8, IL16, GZMB, SLA, STOM, RASSF9, NHSL2, GPR84, NCOA1, RBMS1, RAPGEF2, CTSG, SATB1, PUM2, RNF19A, CREB3L2, AQP9, NFKBIA,
CLPX, SHOC2, PPM1A, KLHL28, TMCC3, RFX7, MMP19, TMX4, ANO6, MYO1G, ETV6, ITPR1, WASHC4, ATP8B4, TLR4, ACVR1, COG5, PPFIBP1, KAT6A, TAOK3, RESF1, ZFP36L1, SLAMF1, SPARC, DOCK2
